# respiratory burst

Organism: Sus scrofa
Source: Gene Ontology annotations
Aspect: biological process
Evidence codes: IBA biological aspect of ancestor; IEA electronic annotation

A phase of elevated metabolic activity, during which oxygen consumption increases; this leads to the production, by an NADH dependent system, of hydrogen peroxide (H2O2), superoxide anions and hydroxyl radicals.

Genes annotated directly (1):
- NCF1 (neutrophil cytosolic factor 1): involved in, IBA

Genes annotated directly: involved in, IEA (5):
- NCF2 (neutrophil cytosolic factor 2)
- CD24
- CYBB (cytochrome b-245 beta chain)
- NCF4 (neutrophil cytosolic factor 4)
- CYBA (cytochrome b-245 alpha chain)

Further genes annotated to more specific terms (1):
TREM2

Identifier: GO:0045730
Synonyms: metabolic burst; oxidative burst
Parent terms: is a metabolic process
Child terms with annotated genes: respiratory burst involved in defense response (1)
